Organism: Homo sapiens
Source: Harmonizome dataset Pathway Commons Protein-Protein Interactions
Set type: interacting protein
Association: protein-protein associations from low-throughput or high-throughput protein-protein interaction data
Measurement: association by data aggregation

Genes (32):
LAMB2 ITGB1 PTPRF SAA1 COL7A1 SPTAN1 LAMB1 LAMC1 MATN2 ITGA2 TMPRSS6 APCS FYN PLG MAPK8 SAA2 DAG1 PLAT C3 ACHE ITGA1 FTH1 MEP1A MAPK9 APP
DUSP8 MAPK10 NID1 HSPG2 UBC FBLN2 NT5E

Set: LAMA1
laminin, alpha 1. This gene encodes one of the alpha 1 subunits of laminin. The laminins are a family of extracellular matrix glycoproteins that have a heterotrimeric structure consisting of an alpha, beta and gamma chain. These proteins make up a major component of the basement membrane and have been implicated in a wide variety of biological processes including cell adhesion, differentiation, migration, signaling, neurite outgrowth and metastasis. Mutations in this gene may be associated with Poretti-Boltshauser syndrome. [provided by RefSeq, Sep 2014] (NCBI Entrez Gene Database, 284217)
Link: http://www.ncbi.nlm.nih.gov/gene/284217
